Organism: Bos taurus
Source: Gene Ontology annotations
Aspect: biological process
Evidence codes: IBA biological aspect of ancestor; IEA electronic annotation; ISS sequence or structural similarity

Genes annotated directly (6):
- ALDOB (aldolase, fructose-bisphosphate B): involved in, IEA; IBA; ISS
- GAPDH (glyceraldehyde-3-phosphate dehydrogenase): involved in, IBA; IEA
- GAPDHS (glyceraldehyde-3-phosphate dehydrogenase, spermatogenic): involved in, IBA; IEA
- PFKFB2 (6-phosphofructo-2-kinase/fructose-2,6-biphosphatase 2): involved in, ISS
- PFKL (phosphofructokinase, liver type): involved in, IEA; ISS
- UCP2 (uncoupling protein 2): involved in, ISS; IEA

Genes annotated directly: involved in, IEA; IBA (9):
- ENO1 (enolase 1)
- ENO3 (enolase 3)
- ENO4 (enolase 4)
- GPI (glucose-6-phosphate isomerase)
- HK1 (hexokinase 1)
- HK3 (hexokinase 3)
- HKDC1 (hexokinase domain containing 1)
- PGK1 (phosphoglycerate kinase 1)
- TPI1 (triosephosphate isomerase 1)

Genes annotated directly: involved in, IEA (16):
- PGAM2 (phosphoglycerate mutase 2)
- ALDOC (aldolase, fructose-bisphosphate C)
- PKM (pyruvate kinase M1/2)
- ENO2 (enolase 2)
- PFKM (phosphofructokinase, muscle)
- PGK2 (phosphoglycerate kinase 2)
- PFKP (phosphofructokinase, platelet)
- E1B959
- GCK (glucokinase)
- PKLR (pyruvate kinase L/R)
- ALDOA (aldolase, fructose-bisphosphate A)
- ADPGK (ADP dependent glucokinase)
- PGAM1 (phosphoglycerate mutase 1)
- LOC112447087 (bisphosphoglycerate mutase)
- HK2 (hexokinase 2)
- BPGM (bisphosphoglycerate mutase)

GO term: glycolytic process
The chemical reactions and pathways resulting in the breakdown of a carbohydrate into pyruvate, with the concomitant production of a small amount of ATP and the reduction of NAD(P) to NAD(P)H. Glycolysis begins with the metabolism of a carbohydrate to generate products that can enter the pathway and ends with the production of pyruvate. Pyruvate may be converted to acetyl-coenzyme A, ethanol, lactate, or other small molecules.
Identifier: GO:0006096
Parent terms: is a pyruvate metabolic process; is a generation of precursor metabolites and energy; is a carbohydrate catabolic process; is a pyridine nucleotide catabolic process; is a ADP catabolic process; is a ATP metabolic process; is a nicotinamide nucleotide metabolic process; part of aerobic respiration
Child terms with annotated genes: glycolytic process through fructose-6-phosphate (10)
